GNF-PF-3350
Homo sapiens, DGIdb

Targets (5):
- KDM4A (lysine demethylase 4A): DTC
- BAZ2B (bromodomain adjacent to zinc finger domain 2B): DTC
- EHMT2 (euchromatic histone lysine methyltransferase 2): DTC
- MAPT (microtubule associated protein tau): DTC
- ATXN2 (ataxin 2): DTC
